Organism: Mus musculus
Source: Rat Genome Database disease ontology annotations
Evidence codes: IEP expression pattern; IMP mutant phenotype; ISO sequence orthology

Genes annotated directly (42):
- Apaf1 (apoptotic peptidase activating factor 1): treatment, ISO PMID:22143029
- Bad (BCL2-associated agonist of cell death): treatment, ISO PMID:23056591
- Bax (BCL2-associated X protein): treatment, ISO PMID:23056591
- Bcl2 (B cell leukemia/lymphoma 2): treatment, ISO PMID:25535961
- Bcl2l1 (BCL2-like 1): treatment, ISO PMID:23056591
- Bdnf (brain derived neurotrophic factor): ISO PMID:10549664
- Casp7 (caspase 7): ISO PMID:20702827
- Cat (catalase): treatment, ISO PMID:22509733
- Ccl2 (C-C motif chemokine ligand 2): treatment, ISO PMID:24325836
- Clu (clusterin): ISO PMID:15139011
- Cntf (ciliary neurotrophic factor): treatment, ISO PMID:8125754
- Dusp1 (dual specificity phosphatase 1): treatment, ISO PMID:21094639
- Fgf2 (fibroblast growth factor 2): ISO PMID:9561364 | treatment, ISO PMID:14975212; ISO PMID:8125754
- Fxn (frataxin): IEP PMID:27537261 | ameliorates, ISO PMID:27537261
- Glul (glutamate-ammonia ligase): treatment, ISO PMID:22008240
- Hdac2 (histone deacetylase 2): treatment, IMP PMID:23696608
- Hgf (hepatocyte growth factor): ISO PMID:11818401 | treatment, ISO PMID:11818401
- Hmgb1 (high mobility group box 1): ISO PMID:21999229
- Hmox1 (heme oxygenase 1): ISO PMID:20357190
- Hspb1 (heat shock protein family B (small) member 1): ISO PMID:21310899
- Icam1 (intercellular adhesion molecule 1): ISO PMID:15007035 | treatment, ISO PMID:10235552
- Il1a (interleukin 1 alpha): ISO PMID:7890488
- Il1b (interleukin 1 beta): ISO PMID:7890488
- Il6 (interleukin 6): ISO PMID:16530172
- Kcnj10 (potassium inwardly-rectifying channel, subfamily J, member 10): IEP PMID:20132867; ISO PMID:16330144
- Lpar1 (lysophosphatidic acid receptor 1): ISO PMID:17026968
- Map2k4 (mitogen-activated protein kinase kinase 4): ISO PMID:19668425
- Nos3 (nitric oxide synthase 3, endothelial cell): ISO PMID:12634478; ISO PMID:9950605 | treatment, ISO PMID:11496119
- Opa1 (OPA1, mitochondrial dynamin like GTPase): ISO PMID:19122832
- Ptger1 (prostaglandin E receptor 1 (subtype EP1)): ISO PMID:19264896
- Ptger2 (prostaglandin E receptor 2 (subtype EP2)): ISO PMID:19264896 | treatment, ISO PMID:19264896
- Ptger3 (prostaglandin E receptor 3 (subtype EP3)): ISO PMID:19264896
- Ptger4 (prostaglandin E receptor 4 (subtype EP4)): ISO PMID:19264896
- Ren1 (renin 1 structural): treatment, ISO PMID:24709336
- Rnf2 (ring finger protein 2): ISO PMID:20740046
- Serpinf1 (serine (or cysteine) peptidase inhibitor, clade F, member 1): ISO PMID:16822505
- Sod2 (superoxide dismutase 2, mitochondrial): ISO PMID:22240151 | treatment, ISO PMID:22240151
- Stat3 (signal transducer and activator of transcription 3): treatment, ISO PMID:21858029
- Tlr4 (toll-like receptor 4): IMP PMID:21031135
- Tnf (tumor necrosis factor): ISO PMID:18660426
- Vegfa (vascular endothelial growth factor A): ISO PMID:17591953
- Xdh (xanthine dehydrogenase): treatment, ISO PMID:9288448

Disease: Retina Reperfusion Injury
Adverse functional, metabolic, or structural changes in ischemic tissues resulting from the restoration of blood flow to the retina, including swelling; hemorrhage; necrosis; and damage from free radicals.
Identifier: DOID:9001725
Synonyms: Retinal Ischemia-Reperfusion Injury; RIRI
Parent terms: is a retinal disease; is a Reperfusion Injury
